Gene set: Negative Regulation of cGAS/STING Signaling Pathway (GO:0160049)
Species: Homo sapiens
Database: Enrichr library GO Biological Process 2026
Set type: genes annotated to a Gene Ontology biological process
Resource: http://www.geneontology.org/

Genes (15):
- AARS2 (alanyl-tRNA synthetase 2, mitochondrial)
- AKT1 (AKT serine/threonine kinase 1)
- AURKB (aurora kinase B)
- BANF1 (barrier to autointegration nuclear assembly factor 1)
- ENPP3 (ectonucleotide pyrophosphatase/phosphodiesterase 3)
- IRGM (immunity related GTPase M)
- LYPLAL1 (lysophospholipase like 1)
- PARP1 (poly(ADP-ribose) polymerase 1)
- PCBP2 (poly(rC) binding protein 2)
- PPP6C (protein phosphatase 6 catalytic subunit)
- PRKDC (protein kinase, DNA-activated, catalytic subunit)
- SMPDL3A (sphingomyelin phosphodiesterase acid like 3A)
- SPSB3 (splA/ryanodine receptor domain and SOCS box containing 3)
- TREX1 (three prime repair exonuclease 1)
- ZDHHC18 (zDHHC palmitoyltransferase 18)
